Organism: Homo sapiens
Source: Enrichr library Orphanet Augmented 2021
Set type: genes associated with a disease
Resource: http://www.orphadata.org/

Genes (101):
- ABCG4 (ATP binding cassette subfamily G member 4)
- ADAM11 (ADAM metallopeptidase domain 11)
- ADRA2C (adrenoceptor alpha 2C)
- AIF1L (allograft inflammatory factor 1 like)
- APLP1 (amyloid beta precursor like protein 1)
- ASPNAT (aspartate N-acetyltransferase)
- B4GALNT1 (beta-1,4-N-acetyl-galactosaminyltransferase 1)
- B4GALNT4 (beta-1,4-N-acetyl-galactosaminyltransferase 4)
- BARHL2 (BarH like homeobox 2)
- BMP7 (bone morphogenetic protein 7)
- BRSK2 (BR serine/threonine kinase 2)
- C1QL1 (complement C1q like 1)
- C1QL4 (complement C1q like 4)
- C2CD4C (C2 calcium dependent domain containing 4C)
- CACNA1G (calcium voltage-gated channel subunit alpha1 G)
- CACNA1H (calcium voltage-gated channel subunit alpha1 H)
- CASKIN1 (CASK interacting protein 1)
- CDK5R2 (cyclin dependent kinase 5 regulatory subunit 2)
- CECR2 (CECR2 histone acetyl-lysine reader)
- CHD5 (chromodomain helicase DNA binding protein 5)
- CHRNA4 (cholinergic receptor nicotinic alpha 4 subunit)
- COL26A1 (collagen type XXVI alpha 1 chain)
- CRHR1 (corticotropin releasing hormone receptor 1)
- CSPG5 (chondroitin sulfate proteoglycan 5)
- DPYSL5 (dihydropyrimidinase like 5)
- DUSP15 (dual specificity phosphatase 15)
- DUSP9 (dual specificity phosphatase 9)
- EEF1A2 (eukaryotic translation elongation factor 1 alpha 2)
- EFNA2 (ephrin A2)
- EMX1 (empty spiracles homeobox 1)
- EN2 (engrailed homeobox 2)
- ENTREP2 (endosomal transmembrane epsin interactor 2)
- EPHA8 (EPH receptor A8)
- FAM131C (family with sequence similarity 131 member C)
- FAM171A2 (family with sequence similarity 171 member A2)
- FBN3 (fibrillin 3)
- FOXN4 (forkhead box N4)
- GAD1 (glutamate decarboxylase 1)
- GBX1 (gastrulation brain homeobox 1)
- GBX2 (gastrulation brain homeobox 2)
- GFY (golgi associated olfactory signaling regulator)
- GNG13 (G protein subunit gamma 13)
- HCN4 (hyperpolarization activated cyclic nucleotide gated potassium channel 4)
- HMX1 (H6 family homeobox 1)
- HOXB8 (homeobox B8)
- HOXB9 (homeobox B9)
- IGDCC3 (immunoglobulin superfamily DCC subclass member 3)
- IRS4 (insulin receptor substrate 4)
- JPH3 (junctophilin 3)
- KCNC1 (potassium voltage-gated channel subfamily C member 1)
- KCNQ2 (potassium voltage-gated channel subfamily Q member 2)
- KIF12 (kinesin family member 12)
- KIF1A (kinesin family member 1A)
- LBX1 (ladybird homeobox 1)
- LHX1 (LIM homeobox 1)
- LHX5 (LIM homeobox 5)
- LINGO1 (leucine rich repeat and Ig domain containing 1)
- LMX1B (LIM homeobox transcription factor 1 beta)
- MAPK8IP2 (mitogen-activated protein kinase 8 interacting protein 2)
- MPP2 (MAGUK p55 scaffold protein 2)
- MSI1 (musashi RNA binding protein 1)
- MYT1 (myelin transcription factor 1)
- NALF2 (NALCN channel auxiliary factor 2)
- NEUROG2 (neurogenin 2)
- NKAIN1 (sodium/potassium transporting ATPase interacting 1)
- NKD2 (NKD inhibitor of Wnt signaling pathway 2)
- NUS1P2 (NUS1 pseudogene 2)
- OGDHL (oxoglutarate dehydrogenase L)
- PALM3 (paralemmin 3)
- PAX2 (paired box 2)
- PHF21B (PHD finger protein 21B)
- POU3F3 (POU class 3 homeobox 3)
- PPP2R2C (protein phosphatase 2 regulatory subunit Bgamma)
- PRIMA1 (proline rich membrane anchor 1)
- PRKCG (protein kinase C gamma)
- PRPH (peripherin)
- PRR35 (proline rich 35)
- PRR36 (proline rich 36)
- RASGEF1C (RasGEF domain family member 1C)
- RHBDL3 (rhomboid like 3)
- RIMS4 (regulating synaptic membrane exocytosis 4)
- SAMD11 (sterile alpha motif domain containing 11)
- SEPTIN3 (septin 3)
- SMIM45 (small integral membrane protein 45)
- SMTNL2 (smoothelin like 2)
- SP9 (Sp9 transcription factor)
- SRCIN1 (SRC kinase signaling inhibitor 1)
- SRRM3 (serine/arginine repetitive matrix 3)
- SYT3 (synaptotagmin 3)
- TLX3 (T cell leukemia homeobox 3)
- TMEM132E (transmembrane protein 132E)
- TMEM59L (transmembrane protein 59 like)
- TUBB4A (tubulin beta 4A class IVa)
- UNCX (UNC homeobox)
- VAX1 (ventral anterior homeobox 1)
- VPS37D (VPS37D subunit of ESCRT-I)
- VWA5B2 (von Willebrand factor A domain containing 5B2)
- ZCCHC12 (zinc finger CCHC-type containing 12)
- ZIC2 (Zic family zinc finger 2)
- ZIC3 (Zic family zinc finger 3)
- ZIC5 (Zic family zinc finger 5)

Gene list: Renal coloboma syndrome ORPHA:1475
